# nuclear RNA-directed RNA polymerase complex

Organism: Arabidopsis thaliana
Source: Gene Ontology annotations
Aspect: cellular component
Evidence codes: IBA biological aspect of ancestor

A complex required for RNAi mediated heterochromatin assembly. In S. pombe this contains RNA-directed RNA polymerase, a putative helicase and a protein containing a pap25 associated domain.

Genes annotated directly: part of, IBA (6):
RDR1, RDR6, AT2G19910, RDR2, AT2G19930, AT2G19920

Identifier: GO:0031380
Synonyms: RDRC
Parent terms: is a RNA-directed RNA polymerase complex; is a nuclear protein-containing complex
